Nucleus pulposus cell, Intervertebral disc
Homo sapiens, CellMarker 2.0

Cell Ontology: CL:0002564
Papers: Characterization of the human nucleus pulposus cell phenotype and evaluation of novel marker gene expression to define adult stem cell differentiation. Arthritis and rheumatism 2010 (PMID 20722018)
Tissue: Intervertebral disc
Condition: normal

Marker genes (2):
- FOXF1 (forkhead box F1): experiment (PMID 20722018)
- PAX1 (paired box 1): experiment (PMID 20722018)
